# phosphatidylinositol-3,5-bisphosphate 3-phosphatase activity

Organism: Saccharomyces cerevisiae S288C
Source: Gene Ontology annotations
Aspect: molecular function
Evidence codes: IDA direct assay

Catalysis of the reaction: 1-phosphatidyl-1D-myo-inositol 3,5-bisphosphate + H2O = 1-phosphatidyl-1D-myo-inositol 5-phosphate + phosphate + 2 H+.

Genes annotated directly (1):
- SAC1 (phosphatidylinositol-3-phosphatase SAC1): enables, IDA PMID:10625610

Identifier: GO:0052629
Parent terms: is a phosphatidylinositol-3,5-bisphosphate phosphatase activity
